Organism: Caenorhabditis elegans
Source: WormBase phenotype annotations

Genes whose perturbation gives this phenotype (98):
- ces-2 (Transcription factor ces-2): (allele) WBPaper00031670
- mom-2 (Protein mom-2): (allele) WBPaper00040200
- F31C3.6 (Shavenoid isoform B-like N-terminal domain-containing protein): (RNAi) WBPaper00064339
- pab-1 (Polyadenylate-binding protein): (RNAi) WBPaper00064339
- skr-2 (Skp1-related protein): (RNAi) WBPaper00064339
- dxbp-1 (DNA/RNA-binding protein Kin17 WH-like domain-containing protein): (RNAi) WBPaper00064339
- top-1 (DNA topoisomerase 1): (RNAi) WBPaper00064339
- lin-35 (Retinoblastoma-like protein homolog lin-35): (RNAi) WBPaper00064339
- mig-5 (Segment polarity protein dishevelled homolog mig-5): (RNAi) WBPaper00029120
- lin-17 (Frizzled-4): (allele) WBPaper00026860
- npp-2 (Nuclear pore complex protein Nup85): (RNAi) WBPaper00064339
- Y34D9A.7 (PSP domain-containing protein;PSP proline-rich domain-containing protein): (RNAi) WBPaper00064339
- arf-5 (ADP-ribosylation factor): (RNAi) WBPaper00038432
- cir-1 (CBF1-interacting co-repressor CIR N-terminal domain-containing protein): (RNAi) WBPaper00064339
- eif-6 (Eukaryotic translation initiation factor 6): (RNAi) WBPaper00064339
- rpl-31 (Large ribosomal subunit protein eL31): (RNAi) WBPaper00064339
- Y105E8A.14 (E3 ubiquitin-protein ligase): (RNAi) WBPaper00064339
- rpl-27 (Large ribosomal subunit protein eL27): (RNAi) WBPaper00064339
- cam-1 (Tyrosine-protein kinase receptor cam-1): (allele) WBPaper00003653
- uba-2 (SUMO-activating enzyme subunit uba-2): (RNAi) WBPaper00064339
- tat-5 (Phospholipid-transporting ATPase;putative phospholipid-transporting ATPase tat-5): (RNAi) WBPaper00064339
- him-1 (Structural maintenance of chromosomes protein 1): (RNAi) WBPaper00064339
- pop-1 (Protein pop-1): (RNAi) WBPaper00037609; (RNAi) WBPaper00034732; (RNAi) WBPaper00064339
- drsh-1 (Ribonuclease 3): (RNAi) WBPaper00064339
- F43G9.19 (ncRNA): (allele) WBPaper00031670
- cye-1 (G1/S-specific cyclin-E): (RNAi) WBPaper00064339
- F30A10.9 (PIN domain-containing protein): (RNAi) WBPaper00064339
- rab-5 (small monomeric GTPase): (RNAi) WBPaper00038432
- klp-15 (Kinesin motor domain-containing protein): (RNAi) WBPaper00064339
- arf-6 (ADP-ribosylation factor 6): (RNAi) WBPaper00038432
- sec-12 (WD_REPEATS_REGION domain-containing protein): (RNAi) WBPaper00064339
- mab-5 (Homeobox protein mab-5): (RNAi) WBPaper00034732
- syf-1 (Pre-mRNA-splicing factor SYF1): (RNAi) WBPaper00064339
- sys-1 (Beta-catenin homolog sys-1): (allele) WBPaper00036019
- cel-1 (mRNA guanylyltransferase): (RNAi) WBPaper00064339
- hmp-2 (Armadillo/beta-catenin-like repeat protein;Beta-catenin-like protein hmp-2): (RNAi) WBPaper00064339
- ham-1 (Stork-head box protein ham-1): (allele) WBPaper00044057
- hrpr-1 (RRM domain-containing protein): (RNAi) WBPaper00064339
- mter-4 (Mitochondrial transcription termination factor family protein): (RNAi) WBPaper00064339
- jmjc-1 (Bifunctional lysine-specific demethylase and histidyl-hydroxylase NO66): (RNAi) WBPaper00064339
- rnt-1 (Runt-related transcription factor rnt-1): (allele) WBPaper00026860
- psf-2 (putative DNA replication complex GINS protein PSF2): (RNAi) WBPaper00064339
- nrd-1 (CID domain-containing protein): (RNAi) WBPaper00064339
- tbcd-1 (Tubulin-specific chaperone D): (RNAi) WBPaper00064339
- teg-4 (Splicing factor 3B subunit 3): (RNAi) WBPaper00064339
- cdc-5L: (RNAi) WBPaper00064339
- klp-16 (Kinesin motor domain-containing protein): (RNAi) WBPaper00064339
- mes-1 (Protein mes-1): (RNAi) WBPaper00004323
- his-9 (Histone H3): (allele) WBPaper00040574
- csnk-1 (Casein kinase I gamma): (RNAi) WBPaper00064339
- dhs-4 (Short-chain dehydrogenase/reductase 3): (RNAi) WBPaper00064339
- K04F10.7 (Protein FAM76A): (RNAi) WBPaper00064339
- lin-44 (Abnormal cell lineage protein 44): (allele) WBPaper00026860
- unc-37 (Transcription factor unc-37): (RNAi) WBPaper00064339
- eif-4A3 (RNA helicase): (RNAi) WBPaper00064339
- bar-1 (Beta-catenin/armadillo-related protein 1): (RNAi) WBPaper00034732
- mom-5 (Protein mom-5): (RNAi) WBPaper00029120
- serr-1 (Serine racemase): (RNAi) WBPaper00064339
- dyn-1 (Dynamin): (RNAi) WBPaper00038432
- rpl-30 (Large ribosomal subunit protein eL30): (RNAi) WBPaper00064339
- ces-1 (C2H2-type domain-containing protein): (allele) WBPaper00031670
- par-6 (Partitioning defective protein 6): (RNAi) WBPaper00064339
- cyd-1 (G1/S-specific cyclin-D): (allele) WBPaper00026839
- T25G3.3 (60S ribosomal export protein NMD3): (RNAi) WBPaper00064339
- let-526 (ARID domain-containing protein): (RNAi) WBPaper00064339
- cerk-1 (Ceramide kinase 1): (RNAi) WBPaper00064339
- usp-5 (Ubiquitin carboxyl-terminal hydrolase): (RNAi) WBPaper00064339
- apr-1 (Adenomatous polyposis coli protein;Adenomatous polyposis coli protein-related protein 1): (RNAi) WBPaper00029082; (RNAi) WBPaper00034732
- snx-3 (Sorting nexin-3): (RNAi) WBPaper00064339
- wrm-1 (Armadillo repeat-containing protein wrm-1): (RNAi) WBPaper00034732
- T23H2.3 (Transcription termination factor 2): (RNAi) WBPaper00064339
- lin-53 (putative histone-binding protein lin-53): (RNAi) WBPaper00064339
- cey-2 (CSD domain-containing protein): (RNAi) WBPaper00064339
- ipla-1 (Intracellular phospholipase A1): (allele) WBPaper00031898
- msh-6 (DNA mismatch repair protein): (RNAi) WBPaper00064339
- let-355 (RNA helicase): (RNAi) WBPaper00064339
- T23G11.4 (Hepatocellular carcinoma-associated antigen 59): (RNAi) WBPaper00064339
- cdc-48.3 (ATPase family protein 2 homolog): (RNAi) WBPaper00064339
- Y71F9B.2 (Phosphatidate cytidylyltransferase, mitochondrial): (RNAi) WBPaper00064339
- stn-1 (Syntrophin-1): (RNAi) WBPaper00064339
- pkc-3 (Protein kinase C-like 3): (RNAi) WBPaper00003228
- dnj-11 (DnaJ homolog subfamily C member 2): (allele) WBPaper00031670
- zen-4 (Kinesin-like protein): (allele) WBPaper00024189
- ciao-1 (putative cytosolic iron-sulfur protein assembly protein CIAO1 homolog): (RNAi) WBPaper00064339
- let-504 (NF-kappa-B-activating protein C-terminal domain-containing protein): (RNAi) WBPaper00064339
- skr-1 (Skp1-related protein): (RNAi) WBPaper00064339
- arf-1 (ADP-ribosylation factor 1-like 2): (allele) WBPaper00038432; (RNAi) WBPaper00038432
- cdc-25.1 (M-phase inducer phosphatase cdc-25.1): (RNAi) WBPaper00064339
- npp-12 (BIG2 domain-containing protein): (RNAi) WBPaper00064339
- aspm-1 (Calponin-homology (CH) domain-containing protein): (RNAi) WBPaper00064339
- par-3 (PDZ domain-containing protein;Partitioning defective protein 3): (allele) WBPaper00003469
- ama-1 (DNA-directed RNA polymerase II subunit RPB1): (RNAi) WBPaper00003382
- lmn-1 (Lamin-1): (RNAi) WBPaper00064339
- lit-1 (Serine/threonine kinase NLK): (RNAi) WBPaper00034732
- bub-1 (Mitotic checkpoint serine/threonine-protein kinase bub-1): (RNAi) WBPaper00064339
- cnt-2 (Arf-GAP with ANK repeat and PH domain-containing protein cnt-2): (RNAi) WBPaper00038432
- Y47D9A.1 (Nucleotidyl transferase domain-containing protein): (RNAi) WBPaper00064339
- F43G9.14 (ncRNA): (allele) WBPaper00031670

Further genes annotated to more specific terms (23):
- cdc-37 (Hsp90 chaperone protein kinase-targeting subunit;putative Hsp90 co-chaperone cdc37)
- ced-4 (Cell death protein 4)
- nmy-2 (Myosin-11)
- zyg-11 (Early embryogenesis protein zyg-11)
- cyp-31A2 (CYtochrome P450 family)
- tbb-2 (Tubulin beta-2 chain)
- par-5 (14-3-3 domain-containing protein;14-3-3-like protein 1)
- zyg-8 (Serine/threonine-protein kinase zyg-8)
- emb-8 (NADPH--cytochrome P450 reductase)
- fasn-1 (Fatty acid synthase)
- zyg-10
- K06A5.2 (DUF389 domain membrane protein)
- M117.3 (14-3-3 domain-containing protein)
- gpr-1 (G-protein regulator 1)
- act-5 (Actin)
- sep-1 (Separin homolog sep-1)
- lin-5 (Spindle apparatus protein lin-5)
- fzy-1 (WD repeat-containing protein fzy-1)
- gpr-2 (G-protein regulator 2)
- par-1 (Serine/threonine-protein kinase par-1)
- mat-3
- pod-2 (acetyl-CoA carboxylase;biotin carboxylase)
- par-2 (RING-type domain-containing protein)

Phenotype: asymmetric cell division variant
Any variation in a cell's ability to divide asymmetrically to produce two daughter cells with different developmental potentials compared to control.
Identifier: WBPhenotype:0001585
Parent terms: is a cell division polarity variant
Child terms with annotated genes: asymmetric cell division defective early emb (29)
